microRNA set: chr5 23988472 24002313
Species: Arabidopsis thaliana
Database: miEAA, miRBase Cluster precursor

microRNAs (2):
ath-MIR172e ath-MIR8167f
